Gene set: pubertal
Species: Homo sapiens
Database: Harmonizome dataset GeneRIF Biological Term Annotations
Set type: biological term
Association: gene-biological term associations from literature-supported statements describing functions of genes
Measurement: association by literature curation

Genes (47):
ADIPOQ, AMH, APLN, COMT, CYP17A1, CYP19A1, CYP1A2, CYP1B1, ESR1, ESR2, FABP2, FABP4, FSHR, GH1, GHR, GHRL, GNRH1, GNRHR, GPER1, IGF1, IGFALS, IGFBP2, IGFBP3, IL6, INHBB,
INSL3, KISS1, KISS1R, LEP, LIN28B, NPY1R, PTTG1, PYY, RBP4, RETN, SERPINE1, SHBG, SHOX, SLC2A3, SLC6A4, TAC3, TACR3, TTF1, UGT2B17, VDR, WDR11, ZFHX3
